Organism: Homo sapiens
Source: Human Phenotype Ontology gene annotations

Genes with this phenotype in their diseases (1):
- RB1 (RB transcriptional corepressor 1): hereditary retinoblastoma (OMIM:180200)

Phenotype: Pinealoma
A neoplasm of the pineal gland.
Identifier: HP:0010799
Parent terms: is a Neuroepithelial neoplasm; is a Supratentorial neoplasm
